epithelial cell migration
Canis lupus familiaris, Gene Ontology annotations

The orderly movement of an epithelial cell from one site to another, often during the development of a multicellular organism.

Identifier: GO:0010631
Parent terms: is a ameboidal-type cell migration; part of epithelium migration
Child terms with annotated genes: keratinocyte migration (1); podocyte cell migration (5); melanocyte migration (1)
Aspect: biological process
Evidence codes: IEA electronic annotation; IMP mutant phenotype

Genes annotated directly (1):
- OCLN (occludin): involved in, IMP PMID:20152177

Genes annotated directly: involved in, IEA (4):
FAT2, NANOS1, PKN3, SMAD4

Further genes annotated to more specific terms (7):
ANLN, FERMT1, KANK1, KANK2, KANK3, KIT, TESK1
